Set: folded
Species: Homo sapiens
Database: Harmonizome dataset GeneRIF Biological Term Annotations
Set type: biological term
Association: gene-biological term associations from literature-supported statements describing functions of genes
Measurement: association by literature curation

Genes (98):
NR3C1, TP53, SLC4A1, PRIM2, ANXA2, CCR5, NEIL1, PARN, SCN9A, GBA1, APBB1, DNAJB1, UBA3, PRNP, DYSF, FMR1, SECISBP2, MT1A, SEC22A, ERP27, IL1RN, HYOU1, AKAP10, CALCRL, CRYAA,
DMTN, CENPA, SLC11A2, SUMO2, APOH, PIK3CG, ACE, POFUT1, PDIA3, CPA2, RNLS, PIN1, FHOD1, APOE, VWF, DUOXA2, FOLH1, ATP1B1, KMT5A, DERL1, MAPT, APP, MIR92A1, CR1, NPM1,
COL1A1, DUOX2, TIMM50, PROM1, G6PD, BRCA1, LALBA, CD4, CFTR, P2RX7, MGMT, C8A, CSTB, FYRD1, LCK, DGCR8, BAK1, CRK, BAG3, HSP90AA1, SDF2L1, HSPA4, TNFRSF1A, ADORA2A, MPZ,
SOD1, ITK, CD8A, C2, CRCP, SLC4A4, GYPA, SNCA, STUB1, NEDD8, GDF15, MIR17, SYNGR1, CRYGS, COMT, ATXN1, B2M, CRYAB, HSPB8, APOA5, ALB, HES1, RXFP1
